Organism: Homo sapiens
Source: Enrichr library Jensen COMPARTMENTS
Set type: proteins located in a subcellular compartment
Resource: http://compartments.jensenlab.org/

Genes (161):
18S, ADH5, AGL, AGPS, ALDH18A1, ALPI, ALPP, AP1S2, APRT, ARMC9, ASS1, ATN1, BLVRB, BRD1, C4BPA, CA8, CALM1, CALM2, CALM3, CAPN1, CAT, CCL16, CD1A, CELF3, CGA,
CILK1, CLYBL, CPOX, CRNN, CRYZ, DEFB1, DNAL4, DSE, DUSP11, EDC4, EDF1, EEF1G, EPX, ERH, ETFA, ETV5, EVC2, F11R, F2, FAIM2, FAM20C, GAPDH, GIN1, GLO1, GLRA1,
GLUL, GMPS, GNPDA1, GNPDA2, GPT2, HAGH, HMGA2, HOXC6, HPSE, IGSF9, INF2, KDELR1, KLF6, LAMTOR5, LCP1, LLGL1, LOX, LPO, MAFF, MAP3K9, MAPK13, MAS1L, MED19, MEG8, MGAM,
MLEC, MMD, MMRN1, MN1, MON1A, MT-ND5, MT-TI, MTERF1, MYC, NCKAP1, NDUFA6, NIN, NLRP6, NQO2, NR4A3, NRAS, NSF, NUP133, NUP85, OAT, PERP, PLEKHB1, PLS1, PMM2, POLR2A,
PPARGC1B, PPP4C, PRAM1, PRKG1, PRODH, PRSS1, PRTN3, PTCHD3, QRSL1, REM1, RIT1, RORA, RPLP1, RRBP1, RTP1, RUNX1, RUNX3, SAMHD1, SCARA3, SCD, SCN9A, SEH1L, SET, SH2D3A, SHMT2,
SLC15A3, SLC15A4, SLC20A1, SLC25A18, SLC26A2, SLC29A2, SLC36A2, SLCO2A1, SMAD4, SP3, SP7, SPEN, SPX, SRA1, ST3GAL5, SV2C, SYMPK, TAC1, TALDO1, TCF20, TCOF1, TMBIM6, TMEM37, TPD52L1, TPO,
TRIM33, TRV-CAC1, TWIST2, VCX, WNT10A, XK, XPOT, XPR1, ZBP1, ZNF135, ZNF346

Gene list: Haustorium
